Organism: Homo sapiens
Source: miEAA, miRPathDB GO Cellular component mature

microRNAs (26):
- hsa-miR-1-3p
- hsa-miR-103a-3p
- hsa-miR-1229-3p
- hsa-miR-124-3p
- hsa-miR-148a-3p
- hsa-miR-149-5p
- hsa-miR-155-5p
- hsa-miR-16-5p
- hsa-miR-17-5p
- hsa-miR-186-5p
- hsa-miR-192-5p
- hsa-miR-193b-3p
- hsa-miR-21-5p
- hsa-miR-215-5p
- hsa-miR-221-3p
- hsa-miR-222-3p
- hsa-miR-23b-3p
- hsa-miR-3148
- hsa-miR-3162-3p
- hsa-miR-4468
- hsa-miR-4475
- hsa-miR-5194
- hsa-miR-615-3p
- hsa-miR-6738-5p
- hsa-miR-92a-3p
- hsa-miR-99b-3p

microRNA set: cytoskeleton
